Organism: Homo sapiens
Source: Gene Ontology annotations
Aspect: molecular function
Evidence codes: IDA direct assay; IEA electronic annotation; ISS sequence or structural similarity

Genes annotated directly (6):
- TOP6BL (TOP6B like initiator of meiotic double strand breaks): enables, ISS; IEA
- RAD51AP1 (RAD51 associated protein 1): enables, IDA PMID:17996710
- SMC6 (structural maintenance of chromosomes 6): enables, IDA (part of host-mediated suppression of viral genome replication; occurs in nucleus) PMID:28095508
- SMC5 (structural maintenance of chromosomes 5): enables, IDA (part of host-mediated suppression of viral genome replication; occurs in nucleus) PMID:28095508
- CLSPN (claspin): enables, IDA PMID:5226314
- REDIC1 (regulator of DNA class I crossover intermediates 1): enables, IEA

Further genes annotated to more specific terms (34):
- ABL1 (ABL proto-oncogene 1, non-receptor tyrosine kinase)
- BLM (BLM RecQ like helicase)
- ERCC5 (ERCC excision repair 5, endonuclease)
- FANCM (FA complementation group M)
- GEN1 (GEN1 structure-specific endonuclease)
- H1-0 (H1.0 linker histone)
- HAND2 (heart and neural crest derivatives expressed 2)
- HMGA1 (high mobility group AT-hook 1)
- HMGA2 (high mobility group AT-hook 2)
- HMGB1 (high mobility group box 1)
- HMGB2 (high mobility group box 2)
- HMGB3 (high mobility group box 3)
- HNRNPD (heterogeneous nuclear ribonucleoprotein D)
- KMT2A (lysine methyltransferase 2A)
- LIN54 (lin-54 DREAM MuvB core complex component)
- MAPT (microtubule associated protein tau)
- MEF2C (myocyte enhancer factor 2C)
- MEN1 (menin 1)
- MSH2 (mutS homolog 2)
- MSH6 (mutS homolog 6)
- NEIL3 (nei like DNA glycosylase 3)
- NR0B1 (nuclear receptor subfamily 0 group B member 1)
- POT1 (protection of telomeres 1)
- RAD18 (RAD18 E3 ubiquitin protein ligase)
- RAD51B (RAD51 paralog B)
- RAD51C (RAD51 paralog C)
- RAD51D (RAD51 paralog D)
- RECQL4 (RecQ like helicase 4)
- TIPIN (TIMELESS interacting protein)
- WRN (WRN RecQ like helicase)
- XPC (XPC complex subunit, DNA damage recognition and repair factor)
- XRCC2 (X-ray repair cross complementing 2)
- XRCC3 (X-ray repair cross complementing 3)
- YY1 (YY1 transcription factor)

GO term: DNA secondary structure binding
Binding to a DNA secondary structure element such as a four-way junction, a bubble, a loop, Y-form DNA, or a double-strand/single-strand junction.
Identifier: GO:0000217
Parent terms: is a DNA binding
Child terms with annotated genes: four-way junction DNA binding (18); Y-form DNA binding (5); heteroduplex DNA loop binding (1); bubble DNA binding (8); minor groove of adenine-thymine-rich DNA binding (9); DNA hairpin binding (1); D-loop DNA binding (5)
